long-chain fatty acid-CoA ligase activity
Homo sapiens, miEAA, miRPathDB GO Molecular function mature

microRNAs (4):
hsa-miR-205-5p, hsa-miR-26a-1-3p, hsa-miR-34a-5p, hsa-miR-6867-3p
